# ELK3 (ETS transcription factor ELK3)

Organism: Homo sapiens
Source: RegNetwork

Targets (9):
CTBP1, FOS, ID2, MAPK14, MAPK8, MAPK9, MYH6, PIAS1, TCF3
